Organism: Macaca mulatta
Source: Gene Ontology annotations
Aspect: biological process
Evidence codes: IBA biological aspect of ancestor; IEA electronic annotation

Genes annotated directly (2):
- F6ZRF7: involved in, IBA
- TTC39B (tetratricopeptide repeat domain 39B): involved in, IBA; IEA

Genes annotated directly: involved in, IEA (5):
LOC699486, NR1H2, NR1H3, PPARA, TREM2

GO term: negative regulation of cholesterol storage
Any process that decreases the rate or extent of cholesterol storage. Cholesterol storage is the accumulation and maintenance in cells or tissues of cholesterol, cholest-5-en-3 beta-ol, the principal sterol of vertebrates and the precursor of many steroids, including bile acids and steroid hormones.
Identifier: GO:0010887
Parent terms: is a regulation of cholesterol storage; is a negative regulation of lipid storage
Regulates: negatively regulates cholesterol storage
